# Peutz-Jeghers Syndrome

Organism: Homo sapiens
Source: Enrichr library Elsevier Pathway Collection
Set type: genes taking part in a curated pathway
Resource: http://www.transgene.ru/disease-pathways/

Genes (52):
CYCS, ARID1A, PTEN, RPTOR, SMARCC2, ACTB, STAT3, CAB39, CDK2, AKT1, FOXO3, APAF1, CEBPB, PRKAA1, RHEB, FOXO1, TSC1, SMARCA4, SMARCE1, SMAD4, BAX, STRADA, SMARCD3, CDK4, ACTL6A,
ARID2, TSC2, STK11, SMARCC1, SMARCD1, SMARCB1, MTOR, CASP3, PDPK1, EP300, CDKN1A, ACTL6B, HIF1A, SMARCD2, STK11IP, CREB1, SMAD2, CASP9, SP1, BCL2, PRKAB1, TP53, JUN, CDKN1B, SMAD3,
MYC, PRKAG1
